Pathway: altered epidermal growth factor/neuregulin signaling pathway
Species: Homo sapiens
Database: Rat Genome Database Pathway Ontology annotations
Description: An epidermal growth factor/neuregulin signaling pathway that deviates from what its normal course should be. Deregulation of the pathway, mostly as upregulation due to the increased expression or amplification of ligands and/or receptors, or mutations leading to such increases, has been linked to numerous forms of cancer, such as pancreatic, lung, endometrial and breast.
Identifier: PW:0000775
Parent terms: is a epidermal growth factor/neuregulin signaling pathway; is a altered growth factor signaling pathway
Evidence codes: TAS traceable author statement

Genes annotated directly (4):
- TGFA (transforming growth factor alpha): TAS PMID:19506583
- EGF (epidermal growth factor): TAS PMID:19506583
- ERBB2 (erb-b2 receptor tyrosine kinase 2): TAS PMID:19078924; TAS PMID:21277552
- EGFR (epidermal growth factor receptor): TAS PMID:19506583; TAS PMID:20519133; TAS PMID:20951313
